Organism: Homo sapiens
Source: miEAA, GO Annotations indirect mature

microRNAs (10):
hsa-miR-214-5p, hsa-miR-335-5p, hsa-miR-4539, hsa-miR-4633-5p, hsa-miR-4680-5p, hsa-miR-532-5p, hsa-miR-618, hsa-miR-6514-3p, hsa-miR-6811-3p, hsa-miR-744-3p

microRNA set: positive regulation of thymocyte migration (GO:2000412)
